Disease: opioid abuse
Species: Xenopus tropicalis
Database: Alliance of Genome Resources disease annotations
Description: A substance abuse that involves the recurring use of opioid drugs despite negative consequences.
Identifier: DOID:11206
Synonyms: opioid use disorder; OUD
Parent terms: is a substance abuse
Evidence codes: IEA electronic annotation

Associated genes (23):
- ankk1 (ankyrin repeat and kinase domain containing 1): implicated via orthology, IEA based on ANKK1 (Hsa)
- avp (arginine vasopressin): implicated via orthology, IEA based on AVP (Hsa)
- creb1 (cAMP responsive element binding protein 1): marker via orthology, IEA based on Creb1 (Rno)
- crhbp (corticotropin releasing hormone binding protein): implicated via orthology, IEA based on CRHBP (Hsa)
- drd4 (dopamine receptor D4): implicated via orthology, IEA based on DRD4 (Hsa)
- fosb (FBJ murine osteosarcoma viral oncogene homolog B): marker via orthology, IEA based on Fosb (Rno)
- galr1 (galanin receptor 1): implicated via orthology, IEA based on GALR1 (Hsa)
- grin1 (glutamate ionotropic receptor NMDA type subunit 1): marker via orthology, IEA based on GRIN1 (Hsa)
- grin2a (glutamate receptor, ionotropic, N-methyl D-aspartate 2A): marker via orthology, IEA based on GRIN2A (Hsa)
- grin2b (glutamate receptor, ionotropic, N-methyl D-aspartate 2B): marker via orthology, IEA based on GRIN2B (Hsa)
- ncam1 (neural cell adhesion molecule 1): implicated via orthology, IEA based on Ncam1 (Rno)
- nr3c1 (nuclear receptor subfamily 3 group C member 1): implicated via orthology, IEA based on Nr3c1 (Rno)
- nr3c2 (nuclear receptor subfamily 3 group C member 2): implicated via orthology, IEA based on NR3C2 (Hsa)
- oprd1 (opioid receptor delta 1): implicated via orthology, IEA based on OPRD1 (Hsa)
- oprk1 (opioid receptor kappa 1): marker via orthology, IEA based on OPRK1 (Hsa) | implicated via orthology, IEA based on OPRK1 (Hsa)
- oprm1 (opioid receptor, mu 1): implicated via orthology, IEA based on OPRM1 (Hsa)
- pdyn (prodynorphin): marker via orthology, IEA based on PDYN (Hsa), Pdyn (Rno)
- pnoc (prepronociceptin): marker via orthology, IEA based on Pnoc (Rno)
- rgs10 (regulator of G-protein signaling 10): marker via orthology, IEA based on Rgs10 (Rno)
- rgs2 (regulator of G-protein signaling 2): marker via orthology, IEA based on Rgs2 (Rno)
- rgs4 (regulator of G-protein signaling 4): marker via orthology, IEA based on Rgs4 (Rno)
- slc1a2 (solute carrier family 1 member 2): implicated via orthology, IEA based on Slc1a2 (Rno)
- slc7a11 (solute carrier family 7 member 11): marker via orthology, IEA based on Slc7a11 (Rno)
